Organism: Homo sapiens
Source: miEAA, NPInter mature

microRNAs (3):
- hsa-miR-23a-3p
- hsa-miR-23b-3p
- hsa-miR-885-3p

microRNA set: SYNGAP1
